Compound: SEPIMOSTAT
Species: Homo sapiens
Database: Probes & Drugs

Targets (9):
- C1R (complement C1r): biochemical pActivity 5.19
- F10 (coagulation factor X): biochemical pActivity 4.69
- F12 (coagulation factor XII): biochemical pActivity 7.68
- F2 (coagulation factor II, thrombin): biochemical pActivity 5.6
- KLKB1 (kallikrein B1): biochemical pActivity 6.24
- NGFG: biochemical pActivity 6.21
- PRSS1 (serine protease 1): biochemical pActivity 7.01
- PRSS2 (serine protease 2): biochemical pActivity 7.01
- PRSS3 (serine protease 3): biochemical pActivity 7.01
